Disease: Major Depressive Disorder
Species: Homo sapiens
Database: DisGeNET, all sources
UMLS: C1269683
Class: Mental or Behavioral Dysfunction

Score 0.3 or more (265):
CACNA1C, CRHR1, FKBP5, HTR2A, SLC6A4, TPH2, GAD1, CAT, FREM3, CYP2D6, EDN1, RELN, GALR2, PCLO, DRD2, GRM5, GRM7, ESR2, CHRM3, ITIH1, PLCB1, GLT8D1, BDNF, COMT, CREB1,
CRH, CRP, ACE, NR3C1, GSK3B, HTR1A, HTR2C, IL1B, IL6, IL10, LEP, MAOA, MTHFR, NCAM1, ABCB1, SLC6A2, TNF, TPH1, VEGFA, PROM1, CLOCK, RAPGEF5, DISC1, NR3C2, S100A10,
SST, GNB3, NPY, NTRK2, GDNF, CYP2C19, DRD3, FKBP4, HTR1B, IFNG, SLC6A15, DTNBP1, CNR1, CUX1, HP, MAOB, SERPINE1, DLG4, DRD4, GRIA4, HSPA4, S100B, PDLIM5, GAL, LHPP,
DAOA, AVP, CYP2C9, DBH, EGFR, FGFR1, FMR1, MTOR, GAD2, GFAP, GRIK4, IFNA1, OXTR, PTGS2, SOD2, TDO2, TH, KMO, HOMER1, GDE1, DCANP1, ADCY7, APAF1, CREM, CRHBP,
DLG3, EGF, ENPEP, GCH1, GJA1, GRIA2, HSPA1A, HTR3A, IL2, CXCL10, NTF3, PAWR, PCNT, PDYN, PTPRR, REST, SAT1, SGK1, TAC1, TEF, HTR3B, IKBKE, HDAC5, MYT1L, MORC1,
EHD3, DDIT4, PROK2, MIR1202, TSNAX-DISC1, ACP1, ADCY5, ADRA1A, ADRB3, ANPEP, APRT, ARRB1, ARSA, ATP7B, CCND1, BCL9, BCR, BDKRB2, BMP7, KYAT1, CCKAR, CDH7, CDKN2A, CNP, CSF2RB,
CSNK1D, CTLA4, CTNND2, EIF4B, EMP1, ERBB3, FAAH, FOS, GRK5, HIF1A, HLF, HSPA1B, IL2RA, IL11, IRF7, KDR, KPNA3, LDHA, LRP1, LSAMP, LTA, M6PR, MDM4, MPO, NDUFV2,
NELL1, NEFL, NTRK3, NR4A2, OAS2, PFKFB3, PLG, POU3F1, PRKCB, MAP2K1, PSMB4, PTX3, PEX19, CCL2, CCL24, SLC1A6, SLIT3, VAMP2, TERT, TFCP2, TYK2, VIP, ZBTB16, LRP8, REEP5,
GALR3, PEA15, KYNU, KALRN, ARTN, QKI, GABBR2, EDEM1, MED12, RNF41, AKAP8, TOMM40, DEAF1, IL24, CNTNAP2, FOXD3, IL19, TBX21, IL20, NTM, PDE11A, TLR7, GMIP, GNB1L, CC2D1A,
MCTP2, SLC17A6, NPAS3, USP46, PINK1, RAPH1, FOXP2, UCN3, ACSM1, PRIMA1, CMYA5, HSPA12A, MDGA1, IFNL3, MIR30E, CAMK2A, CD34, DDC, DLG2, IFI6, GALR1, NR4A1, HSPA1L, HSP90AA1, MAP2,
MMP8, NDUFV1, OXT, SLC6A13, SOX9, SSTR5, XDH, SEC24C, ISG15, HPSE, IFI44L, ABI3BP, SRRT, KYAT3, SLC5A7

Score 0.1 to 0.3 (380):
BICC1, NRG1, LINC02210-CRHR1, ZNF804A, ANK3, ELAVL2, ERBB4, DEFB1, LRFN5, RERE, CACNB2, GABBR1, GPM6A, HTT, ITIH3, PCDH9, RAPSN, SP4, TCF4, TLR4, CDC42BPB, LPGAT1, SEMA3A, CRTAP, SYNE1,
ZBTB20, RSRC1, NBAS, L3MBTL2, TMEM161B, NEGR1, LIN28B, ASIC2, AMPD3, APBB2, APOE, ASTN1, ZFHX3, ATP6V1B2, CFB, DAGLA, CACNA1E, CACNA2D1, CDH8, CDH9, CRYBA1, CSE1L, CSTF3, CYP21A2, DAG1,
DGKG, DCC, DDB2, DFFA, GSDME, DSCAM, ELAVL4, EML1, ESRRG, FAT1, FHIT, FYB1, GMPR, GNAI3, GNL1, HLA-A, HLA-B, HLA-DMB, HLA-DQB1, TNC, ITGB5, STT3A, KCNB1, KLC1, LTBP3,
MAPT, MICB, KMT2A, MSRA, MYO10, NRDC, OPA1, OPCML, P2RX7, PAFAH1B1, PAX5, PGC, PHF2, PKLR, PLCG1, PTPRD, PZP, RAB27B, RARRES2, RASGRF2, ROBO2, RORA, RTN1, CAPN15, SOX5,
STAR, STAU1, NEK4, TRIO, TYR, UBA7, UTRN, VRK2, WNT3, TRIM26, PRRC2A, TUSC3, SSPN, H2BC15, MAD1L1, BCAR3, STK24, CNTNAP1, DDO, WHR1, LARGE1, CYP7B1, FEZ1, EIF5B, DOCK4,
ZNF536, PLEKHM1, AREL1, RABGAP1L, CCS, DMTF1, NR1H3, FAM13A, TXNDC9, KCNMB2, GPHN, HCG9, BAIAP2, SLC30A9, ATG7, OLFM4, ATP5MG, STAG3, ARPP21, LILRA1, TRIM31, STMN2, BTN3A2, BTN3A1, BTN2A1,
ADAMTS6, BAZ1A, KLF12, MGAT4B, VPS45, ITGA11, SHANK2, NT5C2, SORCS3, IGSF9B, PDZD2, ZHX3, FSTL4, ZCCHC14, FAM120A, SYNE2, PLCL2, ASTN2, RPRD2, KAZN, CAMTA1, NUP160, SIRT1, ZFPM2, CRB1,
GRIP1, PHF3, SEC11A, ARHGAP8, LMOD1, ZDHHC5, SNED1, TENM4, AUTS2, ERC2, GNL3, PLEK2, VPS41, IGLV10-54, OSTM1, SPCS1, CTNNA3, ABT1, BICRA, ADGRE2, POLR1H, DELEC1, METTL9, PIPOX, PRR16,
REV1, DCDC2, MRPL48, PALS2, NLK, EMCN, CNTN5, CSNK1G1, ATAD2B, MTMR12, TMEM106B, RBFOX1, CNNM2, RHBDL2, TTC12, WIPI1, ENOX1, PBRM1, EXD2, SOX6, CHD7, PPP4R3A, WDR12, ARHGAP15, PCDHA6,
PCDHA5, PCDHA4, PCDHA3, PCDHA2, PCDHA1, YLPM1, KCNQ5, CELF4, BBX, RTN4, AS3MT, TENM2, SLC12A5, DPP10, DENND1A, ANO8, NCOA5, ALX4, ZSCAN31, SUDS3, CSMD1, MICAL1, PCDH15, CSTPP1, BHLHE41,
GRTP1, CARF, MAB21L4, SEMA6D, CCDC170, OR12D3, ZNF93, CHST9, TFAP2D, NCALD, ARB2A, CTTNBP2, ANKRD27, BLTP1, SGIP1, ARFGAP2, KRABD3, ATP5MK, AGBL4, ORAI1, LINGO1, FAM222A, FAM222A-AS1, NAV3, CREB3L1,
SNX29, SPSB4, POM121L2, CSMD2, KLHL29, PCMTD1, SPPL3, OR2T12, CNTNAP5, MTERF4, C4orf33, EGFLAM, POU5F2, MUCL3, ANKRD19P, B3GLCT, AQP4-AS1, ZNF417, DPY19L3, KLHL23, UPP2, LINC01618, FER1L6-AS2, OTUD7A, PGBD4,
DENND1B, DCLK2, COL22A1, PSORS1C1, PSORS1C2, ADAMTS16, KLHDC8B, UNC13D, TSNARE1, SLC44A5, ARL5B, AK9, ZSCAN12P1, PHACTR1, MCM9, GPX6, MYO1H, HECTD4, KSR2, CASC22, KANSL1, ZNF615, TMEM150B, SLC9A9, XKR6,
RFESD, LINC00705, DCDC1, EYS, FAM228B, ERCC6L2, BEND4, SFTA2, SAMD5, LINC02694, MIR137HG, LINC01122, VWC2L, LINC02899, UQCC5, PRR5-ARHGAP8, MIR9-2HG, MIR924HG, FER1L6, MUC5B, SHISA9, CDKN2B-AS1, LIN28B-AS1, SLC8A1-AS1, MAPT-AS1,
ZSCAN16-AS1, CARM1LP, LINC02901, ACTG1P22, NDUFA6-DT, LINC00240, MANCR, OSTM1-AS1, NCAM1-AS1, GNG12-AS1, LINC01592, TMEM161B-DT, LOHAN2, L3MBTL2-AS1, RNF103-CHMP3, BORCS7-ASMT, MTND2P23, LINC01014, LINC02240, IL12A-AS1, LINC01876, LINC02119, RERE-AS1, LINC01645, LINC02040,
PAUPAR, LINC02824, MYOSLID, LINC01938, LINC02797

Score below 0.1, mostly text-mined (591):
HCRT, LOC110806262, ELK3, ECT, TSPO, EPHB1, ESR1, SLC6A3, ENDOU, EXOSC6, MDD1, CECR, IGFBP2, NGFR, OPRM1, CFP, POMC, REM1, CXCL8, MOG, MAPK1, SLC1A2, SMPD1, VGF, KL,
ATF7IP, FTO, CHRM2, FGF2, GRM3, HCLS1, IL1A, IL2RB, KCNK2, NGF, PAEP, PDE4A, TCF3, TNFRSF1B, KHSRP, PSIP1, SIGLEC7, NLRP3, MIR132, ACHE, AHR, AR, BCL2, OPN1SW, BMP1,
CALCA, CHRNA7, CRHR2, CRY1, CSF2, EGR1, GATA3, GRIN2A, GRIN2B, HTR6, IFNA13, IGF1, IL1RN, IL17A, IL18, IDO1, LAMC2, MAG, NTSR1, NUCB2, PRL, RGS4, CCL11, SLC1A3, SOD1,
TRD, TNFAIP3, TNFRSF1A, TSNAX, PDLIM7, ADIPOQ, SIGMAR1, SLC17A7, MIR221, ACACA, ADCYAP1, ADSL, ALOX5, BCHE, DST, CASP1, CHRNA4, CPOX, CSNK1E, CYP1A2, DLX4, DRD1, DUSP1, DVL3, EIF4EBP1,
EPHB2, FGF9, GLS, GLUL, GRIA1, GRM2, CFH, HTR5A, IL1R1, IL4, IL13, FADS1, MARS1, SMCP, MECP2, MT-CO2, NOS1, NOS3, NRGN, OPRK1, P2RX1, P2RX3, P2RX4, P2RX5, P2RY1,
P2RY2, CNTN3, PDE9A, PLAT, PLAU, PLP1, PON1, PSMD9, PVALB, REN, SORT1, SCD, SHBG, SLC18A2, SNAP25, SNCA, TGFB1, TYMS, XBP1, WASF1, P2RX6, GPR50, GRAP2, FADS2, BMS1,
WASF2, C1QL1, P2RX2, SYNM, SMUG1, SOSTDC1, PYCARD, HACD3, PGPEP1, MOCOS, SAGE1, ZC4H2, ATOSB, TLN2, SLA2, ERICH3, PROKR2, ASPNAT, MIR155, MIR212, MIR34B, BDNF-AS, P2RX5-TAX1BP3, MTCO2P12, LOC107987479,
AANAT, ACR, ADAR, ADARB1, ADCY3, ADCYAP1R1, ADRA2A, ADRA2B, ADRA2C, ADRB1, GRK2, AGT, AKT1, ALB, AMBP, AMY1A, AMY1B, AMY1C, ANG, ANGPT2, SLC25A4, SLC25A6, APOB, AQP4, ASIP,
ASPA, ALDH7A1, AVPR1B, BCS1L, BDKRB1, BGN, BMP5, BRS3, C3, CAD, CALB2, CAPN2, CD5L, CD14, CD81, CDK5, CDK9, CHI3L1, CNTF, CORT, COX8A, CPS1, CREBBP, CRK, CRY2,
CS, MAPK14, CSF3, NCAN, CCN2, CYP17A1, CYP19A1, DDT, DECR1, DEFA1, TIMM8A, NQO1, DNMT1, DNMT3B, DRD5, EDNRA, ENG, ENO2, EPHX2, EPO, ERBB2, ESRRB, FABP2, FBN1, FBN2,
FGF13, FGFR2, FOSB, FMR1, FUS, FUT3, GABPA, GABRA3, GABRA6, GALC, GATA1, GCHFR, GFER, CBLIF, GLB1, GPI, GPER1, GPR42, GPX1, GRIA3, GRN, GRIK3, GRM4, GRM8, CXCL1,
PDIA3, HCRTR1, HDAC2, HNF4A, HPT, HRC, HSD3B2, HSD11B1, HSPA5, HSPD1, HTR1F, HTR4, IFIT3, IGF1R, IGFBP1, IGFBP7, IL6R, IL7, CXCR2, INSR, ISG20, JUN, JUNB, JUND, STMN1,
LBP, LIG4, LMX1B, LRP2, MC1R, MEF2C, MEN1, MET, MFAP1, MIF, MMP7, ABCC1, MSH3, MT2A, MT-ND4, MTNR1B, MUSK, NFE2L2, NOTCH1, NPAS2, NPPC, NPY2R, NUP98, NVL, OGG1,
OGN, TNFRSF11B, PEBP1, PAM, REG3A, PDE1A, PDE4B, PDE8A, SERPINF1, PGF, PLA2G1B, PLA2G2A, PLA2G4A, PLCB4, SERPINF2, PPARG, PRCP, PRKCD, PRKCG, MAPK3, MAPK8, PRNP, WNK3, PSMA2, PSMA7,
PSMD13, PTGDS, PTGER3, PTPN6, RAC1, BRD2, RPL29, RPL34, S100A9, S100A12, CCL17, CCL22, CXCL5, CX3CL1, CXCL12, SELE, SELP, SGSH, SI, SLC1A1, SLC1A7, SLC2A1, SLC18A1, SPP1, SRD5A1,
SSTR4, ST13, STAT1, STAT3, STAT5A, STAT5B, VAMP7, SYN2, SYP, TACR1, TAL1, TCF7L2, TG, THAS, THOP1, TLR3, TPT1, HSP90B1, TRH, TSPYL1, UBE2D1, UCHL1, UCN, NR1H2, VCAM1,
VDR, VIPR2, VLDLR, WFS1, YWHAE, YWHAZ, IL1R2, BRPF1, AIMP2, ARHGEF5, GLRA3, MLRL, H2AC13, H2AC15, H2AC16, H2AC17, KLF11, HAT1, BHLHE40, TNFSF11, SOCS1, TNKS, BECN1, TNFSF12, TNFRSF11A,
NRP1, PER3, SQSTM1, TIMELESS, MBD2, H2AC11, MGAM, SPAG9, LPAR2, NDST3, COX5A, CDYL, ATG5, BAG3, RAB3D, NR1D1, CARTPT, KDM4A, KEAP1, SV2A, TSPAN5, CEBPZ, FLOT1, RBM14, AHSA1,
ST6GALNAC2, CXCR6, NRG3, WASF3, PPARGC1A, STIP1, SDS, CIT, CD160, WDHD1, NISCH, IRAK3, ECD, SIRT2, TBC1D9, MCF2L, CRTC1, COMMD3, NCS1, CBX5, PATZ1, AMACR, SPDEF, TPSG1, RNF19A,
KANK2, POLDIP2, FBXL4, NOX1, B3GAT1, CACYBP, HPGDS, SGSM3, SETD2, A1CF, NOP53, ARHGEF3, DHH, HSPA14, RXFP3, KCNK9, PEX5L, KCNK10, SIAE, TOLLIP, PARP14, ALKBH5, TESC, SLC38A7, PLXNA3,
PDGFC, METTL3, ACKR3, TRPC7, LDAF1, KIDINS220, GPR158, NLGN2, GRHL3, SCPEP1, ELOVL5, HHIP, MAPKAP1, BTNL8, TNIP3, PANK2, WDR26, FLAD1, PPP1R2C, TNKS2, ZNF34, ADAMTS10, ARHGAP24, ROPN1L, MIXL1,
PLPP5, SRRM4, ZNF469, EBPL, PPP1R9B, TOX2, SLC22A16, IL33, OPN4, TP53INP1, CAVIN3, PHF21B, OLIG1, RLN3, TMEM132D, EARS2, TSACC, SLCO6A1, IL34, PLB1, ABCA13, TMPRSS6, PARP15, ANKK1, ASPM,
COPD, H19, ZNF326, LINC02153, TAAR6, NANOS3, IGFBPL1, SKA2, HCN1, MALAT1, MUC21, SMIM30, PHOBS, MIRLET7B, MIRLET7C, MIR137, MIR149, MIR183, MIR184, MIR185, MIR21, MIR26B, MIR34A, MIR34C, TNFSF12-TNFSF13,
MDD2, ZNF603P, ATF4P3, TMPPE, LINC00273, DEFA1B, C20orf181, PSORS1C3, MIR664A, LINC00578, RBM14-RBM4, LINC01108, PCAT29, FMR1-IT1, LINC02605, H3P7
